mir-199
Mus musculus, miEAA, miRBase Family precursor

microRNAs (3):
- mmu-mir-199a-1
- mmu-mir-199b
- mmu-mir-199a-2
